# PMC6349186-JCMM-23-967-s001.xls-MI-related subpathways-MAPK Signaling Pathway MITF

Organism: Homo sapiens
Source: Enrichr library Rummagene transcription factors
Set type: gene sets mined from supplementary tables of open-access papers
Resource: https://rummagene.com/

Genes (69):
CALM1, PDE3B, PIKFYVE, RRM2, RAP1BL, ITPR1, DUSP1, TNF, IRAK4, DUSP10, MAP4K4, GNG5B, ELK4, RPS6KA3, ITPKB, CUL1, YWHAZ, CD48, DUSP2, CRK, GDA, SOS1, PIK3R1, GNG5, PRDM4,
YWHAQ, LAMA1, SOCS3, E2F3, PTEN, RHOA, ITGB8, MAP4K3, VAV2, P2RX4, PPP2R5C, MAP3K7, IFNAR2, SH2B3, GNB5, ANAPC13, HSPA8, PRKACB, MAPK9, EP300, RPS6KA5, MKNK2, PIK3CA, STAT3, TGFBR2,
CDC42, MAP2K1, ROCK1, PDE4D, AKT3, ATF2, MAP3K1, GMPPA, FLT1, MALT1, GLA, RAP1B, DUSP22, VCL, CDC23, FAS, VEGFC, RASA1, CALM2

Study: PMC6349186
